# ZFP64 (ZFP64 zinc finger protein)

Organism: Homo sapiens
Source: ChEA3 tissue library, urinary
Content: genes co-expressed with the factor in samples of this tissue

Co-expressed genes (300):
GTPBP3 NLE1 TRIM65 SF3B3 TONSL PFAS AARS2 WRAP73 ESPL1 XRCC3 ISL2 DPF1 POLR3A E2F2 LINC02693 ACTMAP TCOF1 RFT1 NOM1 ZKSCAN5 MNX1 UCK2 WDR62 EXOSC2 NUDT19
ZNF530 GEMIN4 WDR76 POLD1 ENTREP3 GAREM2 NKX2-4 PGAM5 ENTR1 RRP12 ZNF74 TOP3A FOXG1 HASPIN TCFL5 GINS3 GRWD1 TRIM11 SEMA4F AUNIP EDC3 DBF4B DHX37 LRWD1 CENPL
E2F1 PTCD1 URB2 AEN TBC1D10B KCNC1 SIMC1 ZBED4 HIC2 PYCR2 SLC25A19 POLE FANCA TICRR PLD6 SMYD4 ZNF584 MIEF1 UBE2O LSM11 CAD MYBBP1A NOA1 PAXIP1 PIP5KL1
NOC2L TAF5L METTL2A UMPS CEP72 MAPK12 TIMM50 ZNF526 IGF2BP1 SLC9A5 PPRC1 NEU3 HROB INTS7 THOC5 CDT1 MAPK8IP2 CCDC142 AIRIM TWNK YARS1 LRRC37A9P ZNF786 ARHGEF39 DPYSL5
FANCE ZSCAN25 PRRT4 COA7 TXLNA ZNF707 RADIL AURKB SLC35F1 CRKL DHX30 EN2 GTF3C4 APC2 NUP85 TEDC1 CCNF ISG20L2 C19orf47 MTG2 ZNF212 POLA2 LLGL1 KIF7 ZNF764
FOXK2 FANCD2 ZNF282 DAZAP1 ZNF687 HRK GNB1L TARS2 RNPS1 SDE2 GINS1 ASB6 TTF2 POLR1G ATAD3B GATAD2A CERS1 DHX34 CDCA4 RAD51C MCM7 LRRC8E RP11-552F3.12 SPRTN EXTL3
RASL10B KCNJ11 ESCO2 NCAPH2 SPC24 ARHGEF4 XPO5 FAXC PUS1 FOXK1 INPP5E TUBGCP4 SP9 EXOC8 EXO1 NUMBL KRI1 RCC1 CHAF1A TIGD5 PLAGL2 TIPIN DNMT1 GTF2H3 RBL1
BIRC5 UNKL TTLL4 NPTX1 ZNF324 CEP250 DLK2 GTSE1 SENP3-EIF4A1 MCM8 FAM216A ARHGDIG TTL ZNF783 AMH ORC1 GDPD1 PDCD6IPP2 KIF18B UBE3C CHEK2 ALKBH4 POLR3D THOP1 UTP25
RPUSD3 SBF1 INCENP RRP7A SNAPC4 OTP REEP2 HCFC1 ADNP2 FOXB1 ZBTB39 BSN PRR3 SMIM45 MCM4 GMPPB SLC6A15 FZD9 SKA1 DNAAF5 MCM10 PLK1 ZNF473 UHRF1 JPH1
ERCC6L NVL FBXO5 CCDC163 BRSK2 CENPP ICAM4 SKP2 POLR1A SLC7A1 STIL QTRT2 MCM2 POMK BCOR EPHA8 SULT4A1 DLX4 FIGNL1 LA16C-431H6.6 VPS33A NUP43 PUSL1 IPO9 SUV39H2
ZNF646 GCN1 FLAD1 SNIP1 CHAF1B TP53TG5 BLM TBL3 IBA57 FOXRED2 AOC2 GINS2 DFFA TIMELESS DOLPP1 JPH3 DTL NKX2-5 PASK SUPV3L1 CDCA5 DPF2 SLX4 CPSF2 NSD2
TBC1D31 CDC45 MTBP FOXI3 ADAT2 FOXO3B ABC7-42404400C24.1 NPPC ZNF318 TRIM9 NKRF DDX51 ZNF749 RUVBL1 CENPV POLR2D TMEM201 CTD-2547L16.3 GATA4 ADAM11 ZIC2 NUP62 NPAS1 NUP42 MATK
